Cell type: Endothelial cell, Kidney, Renal cell carcinoma
Species: Homo sapiens
Database: CellMarker 2.0
Cell Ontology: CL:0000115
Papers: Single-cell analyses of renal cell cancers reveal insights into tumor microenvironment, cell of origin, and therapy response. Proceedings of the National Academy of Sciences of the United States of America 2021 (PMID 34099557)
Tissue: Kidney
Condition: Renal cell carcinoma

Marker genes (1):
- PECAM1 (platelet and endothelial cell adhesion molecule 1): experiment (PMID 34099557)
